DGIdb Drug Targets 2026
Organism: Homo sapiens
Source: Harmonizome
Sets of proteins targeted by drugs by data aggregation

BRAF (CFT1946)
BACE1 (AZD3839)
GMNN, VDR, EHMT2, AR (PROROXAN)
CASP3, BRAF, RECQL (PAC-1)
PTAFR, AR (ISRAPAFANT)
ADAM8, ADAM33 (INCB3619)
DHODH, ALOX5, VEGFA, FLT4, FLT1, KDR (EMVODODSTAT)
NFE2L2, AR (DEXBUDESONIDE)
ABCB1 (PERVILLEINE C)
ARG1 (A1P)
C5 (CROVALIMAB)
THPO, ADRA1B, HSD17B10, CYP3A4 (L-765314)
PZP, ESR2, AR (ESTRAMUSTINE PHOSPHATE SODIUM)
BCL2, ALDH1A1, VDR, CYP1A2, CYP3A4 (EDARAVONE)
AR (ENDOSULFAN SULFATE)
CYP2D6 (CGP55845)
HBB, ATAD5, IDH1, GMNN, NFE2L2 (5-FLUOROURIDINE; An organofluorine compound that is uridine bearing a fluoro substituent at position 5 on the uracil ring. (Chemical Entities of Biological Interest Ontology, CHEBI_40154))
ACE, AGT (CILAZAPRIL)
ADH5 (CAVOSONSTAT)
EML4, ALK, BRAF (PF-07284892)
ATXN2, IDH1 (SPHAEROPSIDIN A)
P2RX7, ATAD5 (KN62)
RXRA, TARDBP, HPGD, NFE2L2, AR (CLOROPHENE)
TRPV1, ALDH1A1, CYP2C9, CYP2C19, CYP1A2, CYP3A4 (ZUCAPSAICIN)
ESR1, ESR2, ATXN2, IDH1, GMNN (QUINESTROL)
C5 (PEXELIZUMAB)
AVPR1B, AVPR2, AVPR1A (LVP)
PPARA (CP-778875)
AR (MONENSIN SODIUM)
APEX1 (SENNOSIDE A)
